# long polar microtubules

Organism: Schizosaccharomyces pombe
Source: PomBase single-locus phenotype annotations

A physical cellular phenotype observed in the vegetative growth phase of the life cycle in which cells form polar microtubules that are longer than normal. Polar microtubules are the spindle microtubules that come from each pole and overlap at the spindle midzone.

Genes whose perturbation gives this phenotype (2):
- klp5 (kinesin-8 family plus-end directed microtubule motor Klp5): klp5delta (deletion, microscopy) PMID:27146110
- klp6 (kinesin-8 family plus-end directed microtubule motor Klp6): klp6delta (deletion, microscopy) PMID:27146110

Further genes annotated to more specific terms (2):
- dam1 (DASH complex subunit Dam1)
- dis2 (type 1 serine/threonine-protein phosphatase catalytic subunit Dis2)

Identifier: FYPO:0004021
Synonyms: elongated polar microtubules; long polar microtubules during vegetative growth
Parent terms: is a long microtubules
Child terms with annotated genes: abnormal cell cycle arrest in mitotic metaphase with long polar microtubules (2)
